negative regulation of megakaryocyte differentiation
Xenopus laevis, Gene Ontology annotations

Any process that stops, prevents, or reduces the frequency, rate or extent of megakaryocyte differentiation.

Identifier: GO:0045653
Synonyms: down regulation of megakaryocyte differentiation; down-regulation of megakaryocyte differentiation; downregulation of megakaryocyte differentiation
Parent terms: is a negative regulation of myeloid cell differentiation; is a regulation of megakaryocyte differentiation
Regulates: negatively regulates megakaryocyte differentiation
Aspect: biological process
Evidence codes: ISS sequence or structural similarity

Genes annotated directly (2):
- prmt1.L (protein arginine methyltransferase 1 L homeolog): acts upstream of or within, ISS
- prmt1.S (protein arginine methyltransferase 1 S homeolog): acts upstream of or within, ISS
